positive regulation of synoviocyte proliferation (GO:1901647)
Mus musculus, miEAA, GO Annotations indirect mature

microRNAs (7):
- mmu-miR-125b-5p
- mmu-miR-19a-3p
- mmu-miR-296-3p
- mmu-miR-298-5p
- mmu-miR-351-5p
- mmu-miR-539-5p
- mmu-miR-743b-5p
